# cholesterol, ldl

Organism: Homo sapiens
Source: Harmonizome dataset GAD Gene-Disease Associations
Set type: disease
Association: gene-disease associations curated from genetic association studies
Measurement: genetic association by data aggregation from genome-wide association and other genetic association studies

Cholesterol which is contained in or bound to low density lipoproteins (LDL), including CHOLESTEROL ESTERS and free cholesterol. (Experimental Factor Ontology, EFO_0004195)

Genes (300):
RIMS2 VAPB DOCK6 LARGE1 TFCP2 CELSR2 TSHZ2 PTPRD SCARB1 RALYL PAMR1 NYNRIN IL20RA PLEKHA7 SYBU LMX1A ALK KSR2 CNTNAP2 HLA-DRA PDE5A GANC POU6F2 MTAP DNAH11
LPIN2 PLA2G15 FHOD3 SND1 ARHGAP28 SLC25A51 RBM26 TTF2 SOX5 BBS9 RBFOX1 MRPL3 MAST4 MAMLD1 B3GLCT SLC22A1 CNTNAP5 HPR OSBPL6 ZNF257 ROR1 CNTN4 GBP2 ATP1B1 ABCG8
PRKCA MAGI2 ABCA1 PNPT1 PDE4D TICRR ZPR1 AR APOB LRRN2 MTHFS TOMM40 PLA2R1 KCNIP4 FKBP7 PTEN NR3C2 TGIF1 AGBL1 GSDME RPA3 TSPAN5 FAM163A PTPRZ1 OPRM1
SNX31 CLDN16 MED12L ZNF492 NXPH1 EDA PROC SLC24A3 SLC1A3 YBX3 TAFA2 KLHL29 ANK2 LDLR UBR5 THSD7B SOBP NR1H4 ABCG5 HSPA4L HMGCR NAA25 ERBB4 FGF2 TNFAIP8
NUDT6 DIAPH2 RAPGEF6 APOC1 LDAH NPC1L1 KCNG3 SYT17 TRPC5 UVRAG HP L3MBTL4 RPH3A DAB1 PSD3 AFAP1L1 ADRA1A PTPRK PDLIM5 GSG1L MMP16 RALA TLE2 CAMKMT DGKH
RBMS3 CERS6 IRAG2 MTMR7 MDGA2 RXRB PIK3C2B PCSK9 SLC16A10 SUMF1 STXBP4 SCFD2 MAPRE2 RNF150 SPMIP4 ROBO2 SCGN ZNF518A ADAMTSL1 LPA FSAF1 TRAF3IP2 WFDC9 TP63 AKR1C4
RYR3 TIMD4 PLEC SERPINE2 NRXN1 COL11A2 KYNU IGSF11 PSRC1 WDR72 EGFLAM ATF2 SGCZ AFTPH NALF1 CCDC102B SLC7A8 ASTN2 ATOSA TRPS1 HNRNPD KCNQ5 SUGP1 BAZ2B MUSK
MTUS1 SMARCAD1 PCDH9 PHTF2 ALDH1B1 SCUBE1 WFDC13 CACNA2D4 GCKR WDFY1 RSBN1L LUZP2 ABCG2 SDC4 SULT1B1 MACO1 FBXW8 ASB18 MTARC1 NAA35 GABRG3 DPYSL2 FSTL1 REV1 ST6GALNAC3
PHF20 GRM1 RIOK2 TEKT5 ANKS1B AFG2A ADGRL2 TRHDE CEP68 NUF2 CCDC7 STIM1 PHACTR1 ST3GAL1 GPD2 CACNA2D3 HFE PTPRT CHRNA5 ERCC3 ANK3 HNF1A APOE SYCP2L WWC2
MSL1 ARIH1 FADS1 NRG3 ZYG11B FRK LRRC3B KIAA1328 FRMD3 SLX4IP ANK1 DOCK7 RORA DTNBP1 TOP1 ST3GAL4 FDCSP RELCH L3MBTL3 LYRM4 PPFIBP1 MYLIP IL17F ARHGAP32 LPP
BCL6B SINHCAF TMEM108 SSX2IP MED6 MROH7 DIAPH3 CR1L NXPE1 ELAPOR1 TRHR HTR2C GCSAML RGS7 CELF6 HPGDS ITGB6 MBD5 ADK PKHD1 GPAM SEMA5A CLNK EPB41L2 LVRN
FMN1 GLIS3 DMD FADS2 ZNF804B FHIT NELL1 POLB SSH1 ADAMTS12 LIMCH1 TJP2 CIAO2A NOVA1 SLCO1B3 VPS13B NAV3 TRPA1 ATF6 CYP7A1 IRAG1 HECTD4 FSTL5 EFCAB13 ZNF37A
